PE(24:1(15Z)/20:4(8Z,11Z,14Z,17Z))
Homo sapiens, Harmonizome dataset HMDB Metabolites of Enzymes

Link: http://www.hmdb.ca/metabolites/HMDB09763
Set type: metabolite
Association: protein-metabolite associations by manual literature curation
Measurement: association by literature curation

Genes (42):
- ABHD4 (abhydrolase domain containing 4, N-acyl phospholipase B)
- ATP10A (ATPase phospholipid transporting 10A (putative))
- ATP10B (ATPase phospholipid transporting 10B (putative))
- ATP10D (ATPase phospholipid transporting 10D (putative))
- ATP11A (ATPase phospholipid transporting 11A)
- ATP11B (ATPase phospholipid transporting 11B (putative))
- ATP11C (ATPase phospholipid transporting 11C (ATP11C blood group))
- ATP8A1 (ATPase phospholipid transporting 8A1)
- ATP8A2 (ATPase phospholipid transporting 8A2)
- ATP8B1 (ATPase phospholipid transporting 8B1)
- ATP8B2 (ATPase phospholipid transporting 8B2)
- ATP8B3 (ATPase phospholipid transporting 8B3)
- ATP8B4 (ATPase phospholipid transporting 8B4 (putative))
- ATP9A (ATPase phospholipid transporting 9A)
- CEPT1 (choline/ethanolamine phosphotransferase 1)
- NAPEPLD (N-acyl phosphatidylethanolamine phospholipase D)
- PEBP1 (phosphatidylethanolamine binding protein 1)
- PEBP4 (phosphatidylethanolamine binding protein 4)
- PEMT (phosphatidylethanolamine N-methyltransferase)
- PISD (phosphatidylserine decarboxylase)
- PLA2G10 (phospholipase A2 group X)
- PLA2G12B (phospholipase A2 group XIIB)
- PLA2G1B (phospholipase A2 group IB)
- PLA2G2D (phospholipase A2 group IID)
- PLA2G2E (phospholipase A2 group IIE)
- PLA2G2F (phospholipase A2 group IIF)
- PLA2G3 (phospholipase A2 group III)
- PLA2G4A (phospholipase A2 group IVA)
- PLA2G4B (phospholipase A2 group IVB)
- PLA2G5 (phospholipase A2 group V)
- PLA2G6 (phospholipase A2 group VI)
- PLD1 (phospholipase D1)
- PLD2 (phospholipase D2)
- PLD3 (phospholipase D family member 3)
- PLD4 (phospholipase D family member 4)
- PLSCR1 (phospholipid scramblase 1)
- PLSCR2 (phospholipid scramblase 2)
- PLSCR3 (phospholipid scramblase 3)
- PLSCR4 (phospholipid scramblase 4)
- PLSCR5 (phospholipid scramblase family member 5)
- PLTP (phospholipid transfer protein)
- SELENOI (selenoprotein I)
